complex cortical dysplasia with other brain malformations 1
Xenopus laevis, Alliance of Genome Resources disease annotations

A complex cortical dysplasia with other brain malformations that has material basis in autosomal dominant inheritance of heterozygous mutation in the tubulin beta 3 class III (TUBB3) gene on chromosome 16q24.3.

Identifier: DOID:0090137
Synonyms: CDCBM1; cortical dysgenesis with pontocerebellar hypoplasia due to TUBB3 mutation
Parent terms: is a autosomal dominant disease; is a complex cortical dysplasia with other brain malformations
Evidence codes: IEA electronic annotation

Associated genes (2):
- tubb3.L (tubulin beta 3 class III L homeolog): implicated via orthology, IEA based on TUBB3 (Hsa)
- tubb3.S (tubulin beta 3 class III S homeolog): implicated via orthology, IEA based on TUBB3 (Hsa)
